Gene list: Hypoplasia of the odontoid process
Species: Homo sapiens
Database: Enrichr library DisGeNET
Set type: genes associated with a disease
Resource: https://www.disgenet.org

Genes (20):
- ARSB (arylsulfatase B)
- BGN (biglycan)
- COL2A1 (collagen type II alpha 1 chain)
- COMP (cartilage oligomeric matrix protein)
- DDR2 (discoidin domain receptor tyrosine kinase 2)
- DYM (dymeclin)
- EIF2AK3 (eukaryotic translation initiation factor 2 alpha kinase 3)
- FGD1 (FYVE, RhoGEF and PH domain containing 1)
- FLNB (filamin B)
- FN1 (fibronectin 1)
- GALNS (galactosamine (N-acetyl)-6-sulfatase)
- GLB1 (galactosidase beta 1)
- GNPTAB (N-acetylglucosamine-1-phosphate transferase subunits alpha and beta)
- GUSB (glucuronidase beta)
- IDUA (alpha-L-iduronidase)
- LONP1 (lon peptidase 1, mitochondrial)
- NFIX (nuclear factor I X)
- RAB33B (RAB33B, member RAS oncogene family)
- TRAPPC2 (trafficking protein particle complex subunit 2)
- TRPV4 (transient receptor potential cation channel subfamily V member 4)
